Organism: Homo sapiens
Source: DSigDB
Evidence: text mining of abstracts

Genes named with it (35):
- CXCR1 (C-X-C motif chemokine receptor 1): PMID 23962182, 23593994, 20447372, 23697416, 24422793, 20449380
- RHO (rhodopsin): PMID 19713198, 22043856, 20356096, 23280751, 21075840, 21921035
- PI3 (peptidase inhibitor 3): PMID 23495058, 21542797, 21154900, 22329604, 22143461, 22340111
- ATP8A2 (ATPase phospholipid transporting 8A2): PMID 23409238, 20181951, 20303858, 21953455, 23562398, 24076403
- FBXL15 (F-box and leucine rich repeat protein 15): PMID 21058461, 24784606, 23130799, 23130800, 24593359, 21058456
- MAOB (monoamine oxidase B): PMID 24438014, 21819071, 21819071, 24012376, 24012376, 22222861
- SLC25A20 (solute carrier family 25 member 20): PMID 20947009, 21070947, 22363753, 21220114, 21220114, 23472094
- MAS1 (MAS1 proto-oncogene, G protein-coupled receptor): PMID 22440428, 20684514, 22239482, 23174312, 21549576, 22130517
- ALB (albumin): PMID 21256107, 22854879, 22393261, 21932852, 24299224
- CYCS (cytochrome c, somatic): PMID 22235835, 22054221, 21108306, 24349908, 23517193, 24913396
- CFB (complement factor B): PMID 24159837, 24430533, 23865980, 23786341, 24437519
- PSMA7 (proteasome 20S subunit alpha 7): PMID 23605977, 23194065, 21486036, 23651632, 22525098, 24053466
- BBS9 (Bardet-Biedl syndrome 9): PMID 22162274, 23953714, 22980859, 20542478, 24185098, 20591710
- PLXNA3 (plexin A3): PMID 22258086, 24593651, 21033835, 20887730, 22012664, 22650604
- TYR (tyrosinase): PMID 20838572, 20221543, 22732412, 23893774, 23292840
- HAVCR1 (hepatitis A virus cellular receptor 1): PMID 24813614, 20687575, 21553855, 21553855, 23333740, 21995300
- EMCN (endomucin): PMID 22296330, 21584336, 21584336, 24679150, 21322554, 21863800
- CD4 (CD4 molecule): PMID 24010431, 21287340, 23637601, 23697416, 20660185, 21936938
- PRDX2 (peroxiredoxin 2): PMID 23085224, 24474388, 24338015, 24062107, 23209282
- SOD1 (superoxide dismutase 1): PMID 21280586, 20181951, 24096726, 21700707, 23431167, 22580067
- INS (insulin): PMID 22611242, 21951784, 20360760, 23836912, 22076469, 22584573
- PAH (phenylalanine hydroxylase): PMID 23537590, 24270708, 20307070, 20355730, 24713088
- HDX (highly divergent homeobox): PMID 20946595, 21342575, 22049338, 22131230, 22692830, 24715628
- PMP2 (peripheral myelin protein 2): PMID 24762967, 19994876, 23612475, 20025227, 20959905, 23237234
- CYGB (cytoglobin): PMID 20697607, 24285515, 21147774, 22208531, 21502194, 20061389
- NDUFA5 (NADH:ubiquinone oxidoreductase subunit A5): PMID 21265534, 24764092, 21526780, 24742683, 21819960, 22650604
- SART3 (spliceosome associated factor 3, U4/U6 recycling protein): PMID 22119139, 21827948, 23824069, 23194976, 22949682
- CBL (Cbl proto-oncogene): PMID 22244763, 22363753, 22363753, 22076469, 22584573, 20947021
- PVALB (parvalbumin): PMID 22853639, 20116280, 24730877, 22352990, 20049884, 24816133
- CYP2B6 (cytochrome P450 family 2 subfamily B member 6): PMID 24285515, 24285530, 21147774, 22208531, 22208531, 21502194
- DECR1 (2,4-dienoyl-CoA reductase 1): PMID 20534574, 21375241, 25004372, 24764092, 20525870, 20056262
- PRSS3 (serine protease 3): PMID 20498872, 22711831, 22746312, 20669991, 21827625, 23602949
- AWAT2 (acyl-CoA wax alcohol acyltransferase 2): PMID 20452263, 23727558, 22899363, 24730877, 24511323, 22017547
- F3 (coagulation factor III, tissue factor): PMID 20633231, 24820935, 21297163, 21993650, 22288783
- HMGN4 (high mobility group nucleosomal binding domain 4): PMID 24285519, 24895153, 24237415, 24756541, 24894607

Compound: Deuterium hydride
